Transcription factor: PBX3 (PBX homeobox 3)
Species: Homo sapiens
Database: ChEA3 tissue library, endocrine glands
Content: genes co-expressed with the factor in samples of this tissue

Co-expressed genes (300):
AC112229.1, SPATA18, MTMR7, ARF3, MYO6, PHC1P1, MAPK13, CAPG, TIGD4, MCIDAS, MLLT6, CANT1, HCG4P3, TSPAN9, CRACD, TINF2, ANXA7, CASR, OSGIN2, SEPTIN5, TJP2, DCTN1, SLC17A5, PTPN23, PPP1R26,
EFCAB14, ZBTB4, ATP11A, DPY19L2P5, SNPH, EPHA7, ENTREP2, DNAH11, PRRC2A, FLII, ZNF664, PDE4A, GPR160, GLTPD2, ACTN4, SMKR1, BX842568.2, EPOP, GATA3, CD109, PLP1, EPN3, PCDHAC2, DDR1, MAGEE1,
PLAT, FRMD3, SLC12A4, TM4SF5, ABCG4, KL, DENND1C, SGK1, DCAF12L2, EIF4E3, PAX1, GIGYF2, KIF13B, ENPEP, NCKIPSD, VMO1, AC013268.3, GMIP, TDRKH, MFSD6, CLIC6, RNF217, RTKN, PLA2G4A, PVALB,
GREM2, EZR, SCRN1, PCDHAC1, DND1P1, NBR1, LMTK1, RAPGEF5, BSPRY, PLEKHB1, HMGXB3, EMX1, TOM1L1, CSRP1, ACSL3, ACVR1B, PPM1H, CDC50A, PIK3C2G, ATP5PBP5, PDGFC, GCNT1, MSX2, RAB11FIP3, CA11,
PRLR, CXCL16, RP5-1028K7.3, CCDC86, CLIP1, RP5-1187M17.10, RAI1, RP11-407N17.3, MINK1, FGF19, TNFRSF18, STAT6, LYNX1, EXOC7, FAM107B, TGFB1, MYO5A, MAP7, SV2A, GLYR1, TMEM74B, UPF1, ESPN, OTUD1, ACTR1B,
SLC36A1, ALCAM, FBXO41, DSG2, ADAM23, SPOCK3, CPLANE2, GCM2, FAM25C, TFE3, CYB561, AP2B1, LARP1, RAB11FIP5, EPB41L3, HABP4, PPP1R3B, MPP2, PLA1A, SH2D4A, FOXL2, CBX7, HMCES, GPR27, AC006449.1,
AC006449.2, TGFBR3L, ATP9A, SLC27A2, MORN5, SLC4A2, LANCL1, PDCD6IP, LZTS1, LRP10, AC004381.6, TEX14BP, PLCL1, NDRG1, NUCB2, HMGA1P8, TPSP2, KCNJ16, BICDL2, PTN, PDGFB, ALOX12B, MYOF, N4BP3, PRR36,
NUCB1, CDIPT, FBLN1, IPMK, RAB5B, RHOV, DIAPH1, NLRP5, RP11-603B24.2, TSSK5P, SH3GLB2, MTMR1, RTN1, SIX1, GOLGA8T, LACC1, YPEL2, ASIC1, TSPYL1, ABR, FAAH2, ZBTB22, ELOVL2, CTC-281F24.5, AC006994.3,
FAM120A, RAB15, RETREG2, RP11-12A20.4, MYO1D, ATP2C1, RP11-435F17.3, MEF2D, HSFX1, RP13-608F4.5, PRSS22, COL26A1, PHKA1, MBP, TNK1, HCG4, EIF2AK1, KRT222, PTPA, KAT2B, SLC9A2, PEX5, CD9, CLSTN3, SHTN1,
SPINT1, B4GALNT3, RXRA, PGM5P4, LCA5, CDC50B, GBP3, STK38L, LRRC61, FRMPD4, PACS1, RAP1GAP2, TNFRSF21, MGAT4A, AF186192.5, IRX3, GPRC5B, RIMBP2, SPMIP3, DMRT3, ILDR1, TMEM221, S100A11, RP11-690I21.1, RP11-27I1.6,
PTPN11, CRB3, LRRK2, INPP1, SYCP2L, MELTF, HDAC7, SLC7A8, LRRFIP1, BCL2L2, KLHDC7B, DMTN, STT3A, SERINC2, CHD3, CEP170B, TEAD3, ST14, H1-0, SRCAP, TUBBP5, FAM27B, NFIC, DBI, RCBTB1,
RLN1, ZDHHC5, TMEM127, AKR1C3, CTNNA1, KIF5B, FBP1, ZBTB45P2, CADM4, RGP1, ZMYND15, PRDM4, TMEM185B, CLDN7, TNFSF10, TMTC4, DAXX, SYK, CHRNA4, RAB19, PCDHA13, TAOK2, PKP3, KLF17P2, MAFB
